Organism: Homo sapiens
Source: DisGeNET, all sources
Class: Disease or Syndrome

Score 0.1 to 0.3 (7):
- SPINK5 (serine peptidase inhibitor Kazal type 5)
- IL5 (interleukin 5)
- PDGFRA (platelet derived growth factor receptor alpha)
- NLRP1 (NLR family pyrin domain containing 1)
- TRAC (T cell receptor alpha constant)
- CARD9 (caspase recruitment domain family member 9)
- FIP1L1 (factor interacting with PAPOLA and CPSF1)

Score below 0.1, mostly text-mined (32):
- IL2RA (interleukin 2 receptor subunit alpha)
- PDGFRB (platelet derived growth factor receptor beta)
- ETV6 (ETS variant transcription factor 6)
- IL2 (interleukin 2)
- IL3 (interleukin 3)
- ISG20 (interferon stimulated exonuclease gene 20)
- JAK2 (Janus kinase 2)
- AKT1 (AKT serine/threonine kinase 1)
- BCR (BCR activator of RhoGEF and GTPase)
- CAPN3 (calpain 3)
- RUNX1 (RUNX family transcription factor 1)
- CD52 (CD52 molecule)
- CEL (carboxyl ester lipase)
- CCR3 (C-C motif chemokine receptor 3)
- CRP (C-reactive protein)
- CSF2 (colony stimulating factor 2)
- F3 (coagulation factor III, tissue factor)
- GZMA (granzyme A)
- IFNG (interferon gamma)
- IL5RA (interleukin 5 receptor subunit alpha)
- IL6 (interleukin 6)
- IL13 (interleukin 13)
- KIT (KIT proto-oncogene, receptor tyrosine kinase)
- LCP1 (lymphocyte cytosolic protein 1)
- RRBP1 (ribosome binding protein 1)
- CXCL12 (C-X-C motif chemokine ligand 12)
- SMARCB1 (SWI/SNF related BAF chromatin remodeling complex subunit B1)
- TNFRSF10C (TNF receptor superfamily member 10c)
- RRAGA (Ras related GTP binding A)
- DNAI1 (dynein axonemal intermediate chain 1)
- ETNK1 (ethanolamine kinase 1)
- ASXL1 (ASXL transcriptional regulator 1)

Disease: Hypereosinophilia
UMLS: C0745091
